Phenotype: decreased heart weight
Species: Mus musculus
Database: Mouse Genome Informatics, Mammalian Phenotype annotations of single-gene genotypes
Description: less than average weight of the heart compared to controls
Identifier: MP:0002834
Synonyms: reduced heart weight
Parent terms: is a small heart; is a abnormal heart weight

Genes whose perturbation gives this phenotype (117):
- 3425401B19Rik (RIKEN cDNA 3425401B19 gene): 3425401B19Rik<em1Liyu>/3425401B19Rik<em1Liyu> PMID:38950288
- Ace (angiotensin I converting enzyme): Ace<tm3Unc>/Ace<+> PMID:9039095; Ace<tm3Unc>/Ace<tm3Unc> PMID:9039095
- Acsl4 (acyl-CoA synthetase long-chain family member 4): Acsl4<tm1a(EUCOMM)Wtsi>/Acsl4<+>
- Acta2 (actin alpha 2, smooth muscle, aorta): Acta2<em1(IMPC)H>/Acta2<em1(IMPC)H>
- Agt (angiotensinogen): Agt<tm1Ii>/Agt<tm1Ii> PMID:8675666
- Agtr1a (angiotensin II receptor, type 1a): Agtr1a<tm1Unc>/Agtr1a<tm1Unc> PMID:18497303
- Agtr2 (angiotensin II receptor, type 2): Agtr2<tm1Tin>/Y PMID:18497303; Agtr2<tm1Tin>/Agtr2<tm1Tin> PMID:18497303
- Arhgap33 (Rho GTPase activating protein 33): Arhgap33<tm1b(KOMP)Wtsi>/Arhgap33<+>
- Arid1b (AT-rich interaction domain 1B): Arid1b<em1Hzhu>/Arid1b<+> PMID:28695822
- Atp8b1 (ATPase, class I, type 8B, member 1): Atp8b1<em1(IMPC)Tcp>/Atp8b1<em1(IMPC)Tcp>
- Bbs5 (Bardet-Biedl syndrome 5): Bbs5<tm1b(EUCOMM)Wtsi>/Bbs5<tm1b(EUCOMM)Wtsi>
- Bbx (bobby sox HMG box containing): Bbx<tm1a(EUCOMM)Wtsi>/Bbx<tm1a(EUCOMM)Wtsi> PMID:24652767
- Bmal1 (basic helix-loop-helix ARNT like 1): Bmal1<tm1Bra>/Bmal1<tm1Bra> PMID:16847346
- Camk1d (calcium/calmodulin-dependent protein kinase ID): Camk1d<em1(IMPC)Mbp>/Camk1d<em1(IMPC)Mbp>
- Ccdc93 (coiled-coil domain containing 93): Ccdc93<em1(IMPC)J>/Ccdc93<+>
- Cfap20dc (CFAP20 domain containing): Cfap20dc<em1(IMPC)J>/Cfap20dc<em1(IMPC)J>
- Chst14 (carbohydrate sulfotransferase 14): Chst14<tm1.1Msch>/Chst14<tm1.1Msch> PMID:23360803
- Cisd2 (CDGSH iron sulfur domain 2): Cisd2<tm1a(EUCOMM)Wtsi>/Cisd2<tm1a(EUCOMM)Wtsi>
- Clcn1 (chloride channel, voltage-sensitive 1): Clcn1<em1(IMPC)Mbp>/Clcn1<em1(IMPC)Mbp>
- Clcnkb (chloride channel, voltage-sensitive Kb): Clcnkb<em1(IMPC)Mbp>/Clcnkb<em1(IMPC)Mbp>
- Coq2 (coenzyme Q2 4-hydroxybenzoate polyprenyltransferase): Coq2<tm1b(EUCOMM)Hmgu>/Coq2<+>
- Cyp17a1 (cytochrome P450, family 17, subfamily a, polypeptide 1): Cyp17a1<tm1b(EUCOMM)Wtsi>/Cyp17a1<tm1b(EUCOMM)Wtsi>
- Ddr2 (discoidin domain receptor family, member 2): Ddr2<tm1.1(cre/Esr1*)Rcow>/Ddr2<tm1.1(cre/Esr1*)Rcow> PMID:24993042
- Dedd (death effector domain-containing): Dedd<tm1Tmiy>/Dedd<tm1Tmiy> PMID:17283331
- Dpp8 (dipeptidylpeptidase 8): Dpp8<em1(IMPC)J>/Dpp8<em1(IMPC)J>
- Duox2 (dual oxidase 2): Duox2<em1(IMPC)Mbp>/Duox2<em1(IMPC)Mbp>
- Duoxa2 (dual oxidase maturation factor 2): Duoxa2<tm1b(KOMP)Wtsi>/Duoxa2<tm1b(KOMP)Wtsi>
- Dyrk1a (dual-specificity tyrosine phosphorylation regulated kinase 1a): Dyrk1a<tm1Mla>/Dyrk1a<+> PMID:12192061
- Dytn (dystrotelin): Dytn<em1(IMPC)J>/Dytn<em1(IMPC)J>
- Eif2b5 (eukaryotic translation initiation factor 2B, subunit 5 epsilon): Eif2b5<tm1a(EUCOMM)Wtsi>/Eif2b5<+>
- Elovl5 (ELOVL fatty acid elongase 5): Elovl5<em1(IMPC)Tcp>/Elovl5<em1(IMPC)Tcp>
- Esr1 (estrogen receptor 1 (alpha)): Esr1<tm1Ksk>/Esr1<tm1Ksk> PMID:10805804
- Exoc3l2 (exocyst complex component 3-like 2): Exoc3l2<em1(IMPC)J>/Exoc3l2<+>
- Fam120b (family with sequence similarity 120, member B): Fam120b<em1Qqlg>/Fam120b<em1Qqlg> PMID:34339838
- Fgf16 (fibroblast growth factor 16): Fgf16<tm1Nit>/Y PMID:18816849
- Fndc3a (fibronectin type III domain containing 3A): Fndc3a<em1(IMPC)Tcp>/Fndc3a<em1(IMPC)Tcp>
- Fundc1 (FUN14 domain containing 1): Fundc1<tm1c(KOMP)Wtsi>/Y
- Gabrg2 (gamma-aminobutyric acid type A receptor, subunit gamma 2): Gabrg2<em1(IMPC)Mbp>/Gabrg2<+>
- Gh (growth hormone): Gh<tm1.1(KOMP)Vlcg>/Gh<tm1.1(KOMP)Vlcg>
- Ghr (growth hormone receptor): Ghr<tm1Jjk>/Ghr<tm1Jjk> PMID:10631109
- Ghrh (growth hormone releasing hormone): Ghrh<tm1b(EUCOMM)Wtsi>/Ghrh<tm1b(EUCOMM)Wtsi>
- Ghrhr (growth hormone releasing hormone receptor): Ghrhr<tm1.1(KOMP)Vlcg>/Ghrhr<tm1.1(KOMP)Vlcg>
- Gipc1 (GIPC PDZ domain containing family, member 1): Gipc1<Gt(OST93079)Lex>/Gipc1<Gt(OST93079)Lex> PMID:16740480
- Gnas (GNAS complex locus): Gnas<Oedsml>/Gnas<+> PMID:15273687
- Grin2d (glutamate receptor, ionotropic, NMDA2D (epsilon 4)): Grin2d<tm1a(EUCOMM)Wtsi>/Grin2d<tm1a(EUCOMM)Wtsi>
- Hrh4 (histamine receptor H4): Hrh4<tm1b(EUCOMM)Hmgu>/Hrh4<tm1b(EUCOMM)Hmgu>
- Htr2b (5-hydroxytryptamine (serotonin) receptor 2B): Htr2b<tm1Lum>/Htr2b<tm1Lum> PMID:10944220
- Igfbp2 (insulin-like growth factor binding protein 2): Igfbp2<tm1Jep>/Igfbp2<tm1Jep> PMID:10976924
- Il2ra (interleukin 2 receptor, alpha chain): Il2ra<tm1b(EUCOMM)Wtsi>/Il2ra<tm1b(EUCOMM)Wtsi>
- Il6 (interleukin 6): Il6<tm1Kopf>/Il6<tm1Kopf> PMID:19234091
- Kctd1 (potassium channel tetramerisation domain containing 1): Kctd1<em1(IMPC)J>/Kctd1<em1(IMPC)J>
- Kiss1r (KISS1 receptor): Kiss1r<tm1.1(KOMP)Vlcg>/Kiss1r<tm1.1(KOMP)Vlcg>
- Klf5 (Kruppel-like transcription factor 5): Klf5<tm1Rng>/Klf5<+> PMID:20038803
- Krt26 (keratin 26): Krt26<em1(IMPC)Kmpc>/Krt26<em1(IMPC)Kmpc>
- Lep (leptin): Lep<tm1b(EUCOMM)Hmgu>/Lep<tm1b(EUCOMM)Hmgu>
- Lepr (leptin receptor): Lepr<tm1b(EUCOMM)Wtsi>/Lepr<tm1b(EUCOMM)Wtsi>
- Letm1 (leucine zipper-EF-hand containing transmembrane protein 1): Letm1<Gt(DD0926)Wtsi>/Letm1<+> PMID:23716663; Letm1<Gt(CC0204)Wtsi>/Letm1<+> PMID:23716663
- Lmna (lamin A): Lmna<tm2.1Gbon>/Lmna<tm2.1Gbon> PMID:22090424
- Ly6g6d (lymphocyte antigen 6 family member G6D): Ly6g6d<tm1b(EUCOMM)Hmgu>/Ly6g6d<tm1b(EUCOMM)Hmgu>
- Mapk6 (mitogen-activated protein kinase 6): Mapk6<tm1Melo>/Mapk6<tm1Melo> PMID:19805361
- Mbtd1 (mbt domain containing 1): Mbtd1<tm2a(EUCOMM)Wtsi>/Mbtd1<+>
- Mc3r (melanocortin 3 receptor): Mc3r<em1(IMPC)Mbp>/Mc3r<em1(IMPC)Mbp>
- Mir145a (microRNA 145a): Mir145a<tm1Eno>/Mir145a<tm1Eno> PMID:19720868
- Naa10 (N(alpha)-acetyltransferase 10, NatA catalytic subunit): Naa10<em1(IMPC)Mbp>/Y
- Neurl4 (neuralized E3 ubiquitin protein ligase 4): Neurl4<em1(IMPC)Mbp>/Neurl4<em1(IMPC)Mbp>
- Nono (non-POU-domain-containing, octamer binding protein): Nono<Gt(YHA266)Byg>/Y PMID:31634484
- Nos1 (nitric oxide synthase 1, neuronal): Nos1<tm1Plh>/Nos1<tm1Plh> PMID:10652188
- Nrg1 (neuregulin 1): Nrg1<tm1Cbm>/Nrg1<+> PMID:15833803
- Nucb1 (nucleobindin 1): Nucb1<em1(IMPC)Mbp>/Nucb1<em1(IMPC)Mbp>
- Nup153 (nucleoporin 153): Nup153<em1(IMPC)J>/Nup153<+>
- Opa1 (OPA1, mitochondrial dynamin like GTPase): Opa1<tm1.1Geno>/Opa1<+> PMID:23250881
- Pcyox1l (prenylcysteine oxidase 1 like): Pcyox1l<em1(IMPC)J>/Pcyox1l<em1(IMPC)J>
- Pdcd6ip (programmed cell death 6 interacting protein): Pdcd6ip<em1(IMPC)Mbp>/Pdcd6ip<em1(IMPC)Mbp>
- Plagl1 (pleiomorphic adenoma gene-like 1): Plagl1<tm1Jour>/Plagl1<+> PMID:17084362
- Por (cytochrome p450 oxidoreductase): Por<tm2Ding>/Por<tm2Ding> PMID:15328377; Por<tm3Ding>/Por<tm3Ding> PMID:20375200
- Ppargc1a (peroxisome proliferative activated receptor, gamma, coactivator 1 alpha): Ppargc1a<tm1Dpk>/Ppargc1a<tm1Dpk> PMID:15760270
- Ppia (peptidylprolyl isomerase A): Ppia<em1(IMPC)Mbp>/Ppia<em1(IMPC)Mbp>
- Ppp1r12b (protein phosphatase 1, regulatory subunit 12B): Ppp1r12b<em1(IMPC)J>/Ppp1r12b<em1(IMPC)J> PMID:36889588
- Rab28 (RAB28, member RAS oncogene family): Rab28<em1(IMPC)J>/Rab28<em1(IMPC)J>
- Rab39b (RAB39B, member RAS oncogene family): Rab39b<em1(IMPC)Tcp>/Y
- Rcan1 (regulator of calcineurin 1): Rcan1<tm1Eno>/Rcan1<tm1Eno> PMID:12515860
- Rhobtb3 (Rho-related BTB domain containing 3): Rhobtb3<tm1a(KOMP)Wtsi>/Rhobtb3<tm1a(KOMP)Wtsi> PMID:24923387
- Rnf14 (ring finger protein 14): Rnf14<em1(IMPC)Ccpcz>/Rnf14<em1(IMPC)Ccpcz>
- Rpl3l (ribosomal protein L3-like): Rpl3l<em1Jmol>/Rpl3l<em1Jmol> PMID:36733907
- Rreb1 (ras responsive element binding protein 1): Rreb1<em1Rtpl>/Rreb1<+> PMID:32938917
- Sgcg (sarcoglycan, gamma (dystrophin-associated glycoprotein)): Sgcg<tm1Mcn>/Sgcg<tm1Mcn> PMID:9732288
- Slc6a6 (solute carrier family 6 (neurotransmitter transporter, taurine), member 6): Slc6a6<tm1Jaz>/Slc6a6<tm1Jaz> PMID:18407290
- Slc9a1 (solute carrier family 9 (sodium/hydrogen exchanger), member 1): Slc9a1<tm1Smb>/Slc9a1<tm1Smb> PMID:12970112
- Snord50a (small nucleolar RNA, C/D box 50A): Snord50a/Snord50b<tm1.1Soen>/Snord50a/Snord50b<tm1.1Soen> PMID:23991050
- Snord50b (small nucleolar RNA, C/D box 50B): Snord50a/Snord50b<tm1.1Soen>/Snord50a/Snord50b<tm1.1Soen> PMID:23991050
- Sparc (secreted acidic cysteine rich glycoprotein): Sparc<tm1a(EUCOMM)Wtsi>/Sparc<tm1a(EUCOMM)Wtsi>
- Spp1 (secreted phosphoprotein 1): Spp1<tm1Rit>/Spp1<tm1Rit> PMID:15165989
- Tenm4 (teneurin transmembrane protein 4): Tenm4<em1(IMPC)Tcp>/Tenm4<em1(IMPC)Tcp>
- Terc (telomerase RNA component): Terc<tm1Rdp>/Terc<tm1Rdp> PMID:12505991
- Thoc2 (THO complex 2): Thoc2<em1Gecz>/Y PMID:38331934
- Tkt (transketolase): Tkt<tm1Jpi>/Tkt<+> PMID:12167708
- Tle4 (transducin-like enhancer of split 4): Tle4<em1(IMPC)Mbp>/Tle4<em1(IMPC)Mbp>
- Tlr2 (toll-like receptor 2): Tlr2<tm1Aki>/Tlr2<tm1Aki> PMID:14656915
- Tmem248 (transmembrane protein 248): Tmem248<tm1.1(KOMP)Vlcg>/Tmem248<tm1.1(KOMP)Vlcg>
- Tnnc1 (troponin C, cardiac/slow skeletal): Tnnc1<tm1.1Jrpi>/Tnnc1<tm1.1Jrpi> PMID:26304555; Tnnc1<tm1.1Jrpi>/Tnnc1<+> PMID:26304555
- Topors (topoisomerase I binding, arginine/serine-rich): Topors<em1(IMPC)J>/Topors<em1(IMPC)J>
- Tram1 (translocating chain-associating membrane protein 1): Tram1<em1(IMPC)J>/Tram1<em1(IMPC)J>
- Trh (thyrotropin releasing hormone): Trh<em1(IMPC)Tcp>/Trh<em1(IMPC)Tcp>
- Trim10 (tripartite motif-containing 10): Trim10<em1(IMPC)J>/Trim10<em1(IMPC)J>
- Tsc22d1 (TSC22 domain family, member 1): Tsc22d1<tm1Clgr>/Tsc22d1<tm1Clgr> PMID:19329776
- Tsnax (translin-associated factor X): Tsnax<em1(IMPC)Mbp>/Tsnax<em1(IMPC)Mbp>
- Ttc7 (tetratricopeptide repeat domain 7): Ttc7<fsn-Jic>/Ttc7<fsn-Jic> PMID:16093647
- Ttn (titin): Ttn<tm1Mgot>/Ttn<tm1Mgot> PMID:17360664
- Ube3c (ubiquitin protein ligase E3C): Ube3c<tm1b(EUCOMM)Hmgu>/Ube3c<tm1b(EUCOMM)Hmgu>
- Usp12 (ubiquitin specific peptidase 12): Usp12<tm1a(EUCOMM)Hmgu>/Usp12<tm1a(EUCOMM)Hmgu>
- Vegfb (vascular endothelial growth factor B): Vegfb<tm1Gfk>/Vegfb<tm1Gfk> PMID:10666423
- Vps25 (vacuolar protein sorting 25): Vps25<tm1.1(KOMP)Vlcg>/Vps25<+>
- Xirp2 (xin actin-binding repeat containing 2): Xirp2<tm1Jl>/Xirp2<tm1Jl> PMID:20360251
- Ythdc2 (YTH domain containing 2): Ythdc2<em1(IMPC)Bay>/Ythdc2<em1(IMPC)Bay>
- Zfp521 (zinc finger protein 521): Zfp521<tm1Nohk>/Zfp521<tm1Nohk> PMID:24676388
- Zfp593 (zinc finger protein 593): Zfp593<em1(IMPC)J>/Zfp593<em1(IMPC)J>
- Zscan10 (zinc finger and SCAN domain containing 10): Zscan10<Gt(285B6)1.1Cmhd>/Zscan10<Gt(285B6)1.1Cmhd> PMID:25111779
